Set: PMC5668942-supp Gr.216721.116 Supplemental Data S2.xlsx-Breast IR-TE-LSP1 INSR
Species: Homo sapiens
Database: Enrichr library Rummagene kinases
Study: PMC5668942
Set type: gene sets mined from supplementary tables of open-access papers
Resource: https://rummagene.com/

Genes (1748):
MSR1, MBNL1, MMEL1, LRIF1, KRT5, PLTP, GALNT3, KATNIP, NT5E, GBP1, PDLIM3, TNRC6B, SMIM29, PC, SNED1, EBF4, POLD3, ABLIM1, COL6A1, MMP2, PLAU, LRP2, ZNF423, BRAT1, SLC36A4,
FBXO32, NSFL1C, RUNX2, FBXO3, CRY1, MYOM2, KIFAP3, CCDC107, NIN, DNMT1, DNAJA4, CBS, HIPK3, SYNPO2, RER1, SPIDR, CHST15, ATF1, TCHP, COL27A1, RAC3, SHROOM3, USP36, U2SURP, NGDN,
TOPBP1, PPP1R1B, ATP6V0E2, NTAQ1, AKAP8, BTK, UBE2I, VAMP4, PLXNB3, PPT2, CEMIP2, LAD1, HSPB7, ZNRD2, ADAM15, ACADM, MDC1, ARV1, NUP214, TCF19, MNMIP1, DDX5, EXOSC9, TRIM27, BBOF1,
WDFY2, PREX2, RSKR, PRPF8, EGFR, NARS1, MKKS, TYW3, IBTK, SCYL1, CAMSAP2, PXN, ISLR, RUFY1, PISD, HDLBP, ITGB8, GPR146, LMAN2, LIPE, TOX3, VPS36, PHF19, NT5C, ATP2B4,
ZNF185, SEPTIN4, ERF, FAM174C, SUSD3, AMOTL1, REPS1, JAG2, BID, ATP5F1E, PIK3C2G, NPTN, AGAP1, CAV1, BRD10, CACNA1D, LAMA4, CLK1, PPP6R1, PML, ATP2A2, CRIM1, IGSF21, BCL6, PIK3R1,
KCTD3, ANAPC4, HSPBAP1, LDLRAD2, PRSS22, ZNF580, NIPAL3, SLC39A7, GCOM1, FAM120B, CDKN2A, DDX46, SPON2, PIK3R3, DLG3, INTS6L, CLDN7, ANXA6, TRPC6, CLSTN1, MPZ, ETNK2, MXRA8, BTBD3, TFIP11,
PATZ1, USP45, COG1, HPSE2, HGF, RNF167, MCMBP, ATXN7L1, PHYHIP, SLC12A9, TBX5, SORBS2, TRAF3, HAND2, BUD23, ALAS1, CBFB, CDC42EP5, PPP1R12A, KIAA0408, HECTD3, EMC9, SHANK2, CADPS2, MYH11,
APRT, TFG, SLC3A2, TTC6, DCBLD2, PRPF39, POLB, ZBTB16, ACSM3, ABCA3, HAPLN3, KIF21A, SIX5, CDC42BPB, ERC1, KATNA1, SBNO2, EED, COPZ1, NTHL1, HYAL2, MBOAT2, SEPTIN5, HPN, XPA,
TMEM201, SDC2, UTRN, PPP3CB, NHERF1, GPT, ENTPD2, STC2, POR, MAPRE2, SRSF1, PPP2R5D, HAUS7, SLIT3, CACNB3, RFNG, CNR1, CCDC191, AAGAB, TRO, INF2, ALKAL2, PRKAG2, DERL3, MYL3,
PCK1, LAMB1, JADE2, TFAP2B, SIGLECL1, FXYD3, TCF7L2, SUPT3H, SH3BP4, IGFBP3, COL1A2, IQGAP1, RAPGEF1, WNK1, TESK2, ATP6V1C1, PPP6R2, VPS8, PPCDC, FAM107B, SLC25A39, MYB, YIPF1, BUB3, LPCAT4,
DUSP4, PTK2B, LGALS3BP, GRK5, UBP1, PFKFB3, FMC1-LUC7L2, OSBPL1A, MAGI1, RASSF7, ATRN, PABIR2, VCL, PAFAH1B3, ARHGEF11, NEDD9, TCF4, MAX, CTHRC1, CGN, EGF, RELA, BCKDHA, CLDND2, TLN2,
VCF1, ATP5F1EP2, DNAJB12, PCNX1, IGF1, UBXN1, G6PD, ADORA3, EDEM3, RBM42, MARCO, ABCA8, COL3A1, SMG9, SFRP4, SLC25A46, TC2N, P4HA2, CD72, EMCN, SKIC3, SMAP2, GBP3, GLDN, XBP1,
PSMB4, DCST2, AMPH, FN3KRP, PHPT1, P4HB, IGSF9, TTC39A, SLC27A3, TUBE1, MAN1B1, YARS1, RTN1, CD7, FGFR3, AKAP13, RNF144B, GUK1, TRPC4AP, KLK1, EXOC7, PIK3IP1, NNAT, DCTN1, TUT7,
NFATC3, ERN1, CFAP119, STAMBP, ARL6IP6, RTN4, MAP3K8, GET1, SGCE, ATP6V0B, KRT23, GMEB2, CLN6, RASSF4, HRC, THAP4, SMARCD2, PDLIM2, ARHGEF25, IL17RB, ANO1, PDIA5, LMBRD1, ARMC7, IL17D,
BHLHE40, TMEM184B, HEBP2, EPS8L2, PLAAT5, TBC1D23, ARHGEF10L, LCN2, TNNI2, RARA, DERL1, CRYAB, FLRT2, SMARCD3, GPATCH2L, EXT2, LZTFL1, USP2, SERP1, CAPZB, TNK1, MLLT3, ITGB3BP, NUDT6, THYN1,
IL33R, DUSP23, PTPRS, CXCL12, DNAJB2, GSK3B, GRHL1, ANK3, SLC44A1, ADGRG1, ARID5B, CRNKL1, ALG6, FAM219B, ZG16B, HMG20B, BRAP, SETX, DIMT1, SCARF2, PHF14, DDX47, CLDN1, CASP12, GAREM1,
MAU2, WLS, TSPAN9, CTDSPL, NEBL, HYI, PTHLH, BAIAP2, ARID5A, KIF22, AP3D1, INPP5K, TFAP2A, RSF1, GALNT2, CCDC149, ANKRD37, CRELD1, AKAP1, ANKS6, FAT2, ELOA, ITPA, LOX, POLA1,
PLOD3, GPBAR1, POSTN, TRAPPC14, TNNC2, ADGRD1, DCN, HEMK1, CDC42EP3, ITGBL1, KPNA1, KANSL1L, VPS45, SLC52A1, SYNM, NFATC1, TRIM47, CISD3, POPDC2, NOSTRIN, MBTPS1, GPRC5B, CSTF3, PWWP2A, TNPO2,
RALGAPB, SLC9D1, CASC3, ZFC3H1, SLC22A17, PSMD11, SCO2, FRY, TXLNA, ANGPTL1, SERPINB6, RIN2, SLC19A1, CYREN, NCLN, FOXRED1, HEXB, MECP2, ZNF623, PPP1R9B, RGS3, LAS1L, CNKSR1, ANGPTL2, CFAP410,
RRP12, RNF34, NOC4L, LMO2, SEPTIN6, LRRC17, TPRA1, SLC38A10, SPNS2, TMCO4, ZDHHC13, PTGFRN, CTCF, SPTBN1, FBXO42, CD47, INO80E, CIRBP, KIF12, TNFSF12, NFIA, SORL1, NFXL1, SOCS2, MPP3,
EPB41L4B, EMILIN1, CD2BP2, CA12, PUF60, CADM3, ADCY5, PPP2R3C, SEMA6D, PHF21A, ACP2, EMC10, CANT1, YAE1, CMYA5, CASK, NXPH3, MRTFB, ITM2B, ST6GALNAC3, MYBPC1, IP6K2, DDB2, MT3, DOCK6,
AUP1, BCAR3, NAA25, SCARA5, STAC3, C1QTNF3, PPP1R3F, NRP2, KDM3A, NAV1, ANKRD53, LENG8, NEDD4L, NAB2, SYNE2, SRCAP, PLA2G2A, MTMR11, DPP7, L3HYPDH, NCBP2L, HACE1, RAB17, TRAPPC8, FMNL1,
SELP, CALCRL, FERMT2, SPOCK2, ACADVL, ACTR8, ST6GALNAC6, SH3BGRL3, CBLL2, EPHB4, RETREG1, ATP6V1E2, RTN2, ATG16L1, KTN1, MMP28, SPART, FMN1, KMT5C, KLK6, CDK17, REEP5, HPX, TYMP, NR3C2,
SCAMP2, PNMT, TPM2, HENMT1, PPFIA1, TFPT, TNFSF12-TNFSF13, DAAM1, SERPINA5, ABCA6, HLTF, ELANE, CFD, CHIT1, TXNIP, MIEF1, HERC3, THEMIS2, CEP192, RAB31, PINLYP, RNF103, EPHA1, JCAD, RCCD1,
DEGS2, SCARB1, TMEM184A, TIMP1, SNORC, FBP1, IFI27, UBXN4, SEMA6A, SLC7A8, MED16, LACTB2, RPS6KA1, CYFIP2, ECH1, DNAJA2, CHN1, FIZ1, LONRF1, STIM2, POLD1, DGAT1, CZIB, ZNF318, COQ9,
CYP4F22, DST, TRIM25, UBE2G1, DRAM2, AP1B1, LDLRAD4, DROSHA, EPC1, WNK2, SLK, MED23, SIGLEC24P, CABLES1, IL17RE, CCDC50, WDR33, NAA20, C6, OARD1, RIN3, PHF7, SHMT2, PLS3, GBE1,
ATP10D, GNPDA1, PTPN4, TCP11L1, C1S, CBLL1, CCR10, AVPR1A, MEIS1, GOSR2, GABRE, SAT1, ALDH1L1, METTL3, ELMOD2, GALE, EHBP1, INPP5J, SYNGR1, FBN1, CWC15, PCED1A, NDC1, DHX58, LIMD2,
AGPAT3, ZDHHC3, LRIG1, ZFPL1, PRDM2, ACAD11, ZNF608, PRDM1, UPP1, ACBD6, MARCHF5, TMEM123, MXI1, TYMS, PREX1, MTA2, CELF2, CAMTA2, ABCC3, COL14A1, S100A16, ST7, POLR3E, HCFC2, PARVG,
MARCHF7, SESN1, BACE2, SHOX2, PHF23, UQCC5, MTURN, LPCAT1, GBP2, MTM1, NDFIP2, COMMD7, DOLPP1, IFT27, MELTF, IFRD1, CTSA, SLC5A6, ABLIM3, LRRC32, SDCBP2, TBC1D10B, CAPN13, ADHFE1, LRRC45,
GFRA1, EFCAB3, CLSTN3, CFI, SERGEF, DUSP10, ESRP2, SPARC, CDH23, UBXN6, NPDC1, KRT7, UBTF, SLC20A1, TRAPPC1, CHI3L1, BIN1, EVA1A, WDFY3, HOXD8, CCM2, KLK11, PNKD, CDC25B, SNRNP40,
JMJD7, GMPR2, CRACR2B, HSD17B4, DMXL1, LTO1, MXD4, EXOC3L1, XRN1, USP24, EPAS1, TPCN1, SGCA, CRMP1, PRPF40A, MPDZ, KLF3, MAST4, TMX3, MYZAP, CHRDL2, RCAN2, MPZL2, CELSR2, HSPA14,
TBX18, GRAMD4, CDK16, SLC4A2, POGK, CRY2, MYO5A, TM9SF4, FASTKD3, ADORA1, CREB3L4, MRPL43, LIG1, SIPA1, AEBP1, SLC52A2, TNFSF13, ITGAE, ARHGEF19, DOCK10, KLK8, UBAC1, TPR, DTX1, PITPNC1,
SMAP1, INPP4B, ICA1, TRA2B, CLK4, LHX6, PPME1, VARS2, ZNF664, CYTH4, USP53, TMPRSS13, HSD17B8, OSR2, CDKN1C, ZUP1, LCN10, SLC44A2, TNNT3, HIRIP3, CDC16, SLC35C1, SNX16, NOTCH4, TMEM8B,
NINJ2, ADGRB2, EBF1, FUBP1, ELMO3, SPEF2, TMUB1, HCLS1, TTYH3, ARHGEF40, HSD11B2, SDF4, RMP64, MCTP1, PNP, CNIH3, PLCB2, ERCC2, LAMB3, HLA-DMA, SLC6A6, MYO1E, COBLL1, GLYCTK, DVL1P1,
MTF2, CAPN5, AASDH, GPAM, NLE1, KIAA0040, PTPRG, MAPT, ARFGAP2, PREB, ARID4B, GSN, LTBP1, MYO1F, PDGFB, SLC44A3, RAPH1, WDR86, SYT8, ACP5, PLEKHG5, TEX261, TMEM248, CPA1, NCEH1,
SAP18, PREPL, TOP2B, BLTP2, CAPN7, LOXL1, ADNP, ITGA7, DNAJB11, RBPMS, CTNNBL1, LTBP4, EPN3, TNFRSF11A, RBM33, CALML4, CD163, FXYD1, EARS2, B4GALNT4, CDK5RAP2, COG4, GCLC, FYN, PTPRN2,
ARHGEF28, KRT80, FPGS, ZNF385A, OXA1L, HLA-DMB, INSIG1, ITPR1, RABGGTB, PPP5C, PLEKHM2, CTSF, MSH6, PRRT4, CFAP69, NCF4, TIAL1, KLHL29, ESRP1, PTPRE, CYSTM1, GALNT12, AK5, GPC3, THNSL2,
UBN1, ABR, MX1, AGL, TACC1, ARHGAP32, LMAN2L, CYTH1, KCNIP3, FIP1L1, EVL, FXR1, LARGE2, NDUFAF6, CCDC88B, BIRC3, AVPR2, CD37, VPS13B, MYO5C, HSDL2, CBLB, ANO8, ADM, LMF1,
PELO, MME, OSCP1, STX4, ACD, MMP7, C1QTNF7, BSCL2, DYSF, HSPA4, IPO11, DMKN, LMNB1, SLC20A2, PCTP, PRKAR1B, ATP6V1H, ERLIN1, ZNF274, FGF13, CREM, SPTAN1, GFAP, RPTOR, VPS50,
TRIM17, CCN5, SLC9A9, THBS4, NELFE, TBC1D10A, RAPGEF5, ADAMTS2, DNASE1L1, ZEB2, GABPB1, NUDT5, PEG10, ARHGAP8, ETV4, ABCB8, CPNE8, SESTD1, DHX37, PLOD2, LONP1, PTPRB, CAB39L, ANAPC5, TTI1,
PJVK, KLK5, MACROD1, LAMA3, OSBPL3, CYLD, HSF1, GRB7, ECM1, ADAMTSL1, SCPEP1, ASPH, PIGZ, IMP4, HNRNPM, DMAP1, RNPEP, PTPDC1, MAPKAPK3, MCM3AP, NDUFV1, DECR1, PDE5A, MAPK15, ALB,
ZHX3, ACVR1C, TRIB2, ACOT8, RHBDD3, L3MBTL3, CLN5, PSAP, LYPD6B, TUT1, PEPD, IMMP2L, NLRC5, MTCH1, CTIF, ZZZ3, IQGAP2, GRAMD2A, MROH6, NAALAD2, P3H2, RORA, DLAT, RUSC1, ACSL5,
HHATL, SLC35A2, ELAPOR1, SLC1A5, PRR29, NAF1, SLC25A35, IFT140, MRPS34, PGAP6, FANK1, VAV3, NCALD, COX7A1, NFIC, ZCWPW1, MOB2, DCPH1, SLC22A23, RASSF1, OSGEPL1, TRPV6, RIT1, PPIL1, TRIP6,
TJP2, S100A13, NCKAP1L, ROGDI, NUDT18, DENND1A, CALM3, BTG3, ETV5, CHD9, UBR4, CEP70, POLR2M, DCAF1, FBXL19, GIMAP4, FAM20C, ARHGAP45, DUT, FMR1, PLCH2, TMBIM6, QTGAL, DARS1, SETDB2,
DBN1, SCNN1A, HOOK1, FOSL2, EGLN2, DLG4, PTGER3, TSPAN17, RB1, SEPTIN1, ZNF821, DMD, CDK9, DCLK1, SGK2, MUC15, SCHIP1, SENP3, ITIH4, ANGPTL8, RFC5, NMT1, GATA2, TMEM139, COL18A1,
MALT1, ZZEF1, WASHC5, MAPK7, KRR1, DNMT3A, RUNX1, SCAF4, CTBS, SYCE1L, TPPP3, FAM110A, MON1A, EPB41L5, SNAPC2, OPA1, ATF3, PEX1, ACLY, LRRK2, CMTM4, CFAP91, P4HTM, ZFAT, SIGLEC1,
NUDT14, DHRS13, ATP1A1, PER3, PPP1CB, ANKRD9, ADD3, RBM26, TMEM100, KCNAB1, FBXO38, TEDC1, ANXA1, GLT8D2, TMEM165, SIGIRR, FLI1, SLC27A4, KLHL42, EMD, ERP27, MED8, ARHGEF3, MAGED1, RASGRF2,
HDHD5, LYNX1-SLURP2, TPD52, RAB11FIP5, ADCY7, ITGB6, SNX8, TRAPPC5, ATF7, WDR4, RPGR, ADAMTS12, LARP6, FBXW5, DZIP1L, PON3, SRC, PRELID3A, UAP1, HCFC1R1, FAT1, DLG5, RNF41, BAIAP2L1, CHD1L,
PPP1R7, FAM13A, PCGF2, TBX2, CNOT12, NOVA1, MARK1, PLCB4, CREBRF, AFAP1L2, TSC1, ATP2C2, TIA1, C1QTNF1, LIPA, MBD5, UGP2, ICAM2, CMIP, MFSD1, EVA1B, LARP4B, CST3, KAZALD1, SERPINA1,
ANKRD28, DHX57, SFRP1, KRTCAP3, SRSF7, FARP1, MRPL1, NEDD1, SMAD6, CDRT4, PCOLCE, SIDT1, PLSCR1, PPM1G, CRLF1, RAB30, HCCS, IL1R1, ARF3, PPP1R14A, LGR6, STXBP2, PTTG1IP, CRBN, CLPB,
TRAK1, PRPF38B, PNPLA2, PKIG, PTPN6, MARF1, TCEA2, KMT5B, RERE, HDAC9, AKT1, UCK1, FKBP10, CENPV, PGAP1, PKP1, POFUT2, NPR2, GATM, COG7, LMNA, DDX39A, SPX, CKAP2, SIRT7,
VPS13A, PLCD4, APMAP, RIOX2, CPSF6, FBXL16, SLC75A1, MGP, USB1, HMCES, MEF2C, DES, MEF2D, B4GALT7, SEPTIN11, PCGF5, SIK3, BARX2, MARCHF6, ALS2, TFE3, VILL, PAM16, FBLN2, CCHCR1,
RALB, PPP2R1B, TMEM79, GMDS, EBNA1BP2, CDC42BPA, ACSF3, RDH11, DIAPH2, VSIG4, PRRC1, MITD1, TMEM132A, ARIH1, PPFIA3, HTATIP2, NFKB1, PARP9, UCHL3, ACSL1, CD44, RAI2, CNST, SEC61A1, KIAA1217,
PMM1, FEZ1, SAP30L, RORC, DENND1C, IFI27L1, QKI, PAXX, PRKACB, PRKAR1A, FMNL3, HNMT, CA4, RNF214, EPC2, KLF13, COBL, HIC1, CYP19A1, TRADD, HECTD2, HLF, RESF1, MCF2L, TCF12,
PIWIL4, MVD, DHPS, NRG2, XPO1, ELAC2, ZHX1, NHSL3, RNF135, IL16, PDE4B, UNC45A, BMF, AXIN1, FTSJ1, ANKRD29, ADAMTS9, PPM1A, CLEC16A, IZUMO4, GMIP, POLR2H, DCK, CADM2, UCK2,
SLC7A4, PCDH18, SCRIB, PRICKLE1, ARFGEF1, RABGAP1L, SEC23IP, DHX15, GTF3A, STK16, ZC3H13, WNT3, TACC2, TCAP, RASSF5, BBC3, LNX1, TRIM29, FASTKD4, LRBA, PYM1, SRA1, RAB11FIP3, TMEM214, STAT6,
PICK1, DDAH1, ASB1, PLXDC2, DBNDD2, MYBBP1A, IL6, GOLGB1, TANC1, PRSS8, ZGLP1, XXYLT1, EML2, CAVIN3, LMNB2, TP53I13, DPYSL3, CNNM3, JTB, MAMLD1, DMRT2, ETS1, MCU, SH3GLB1, PTPN3,
ORAI3, SSH1, ADAMTS1, AP1M2, LPAR1, MYL6B, FAM180A, SATB1, MINDY3, ITPRID2, GPT2, VPS39, GPR68, USP15, TF, TMEM39A, RXRA, ULK2, PHLDB1, NCBP2, CPB1, ST6GAL1, GSTT1, PRSS16, TEX10,
FHIP1B, FMC1, AGPAT4, PPM1M, MX2, STRIP1, SEMA4A, ANO2, SLC39A10, ACAD8, TBX15, SH3BGR, SCRN2, TEX2, SELENBP1, HLA-DOB, MBP, CELSR1, WFDC2, HR, SH3D19, MKNK2, IL18BP, PIM2, MZF1,
EXOC6, WRN, PSMF1, KCNE1, IFI27L2, PPARG, CCSER1, DDRGK1, MRC2, USP46, PTS, TSTD1, AOX1, FSTL1, NR4A2, POMT2, MYH14, SOX8, CRTC1, CLMN, MTR, SMG6, STARD9, TSPAN5, FRMD4A,
CDKN2AIP, CGGBP1, TWIST1, RHBDD2, YPEL5, RNF19A, CADM1, PARP16, BMERB1, MAPK10, ACVR2A, RNASEH2C, N4BP2L2, SIL1, MERTK, NR4A3, AGBL5, PNKP, HOXB3, DVL1, TMCC1, AP3B1, MRPL22, TXNDC5, GSDME,
MTMR10, EPS15L1, EPS15, ST3GAL4, RTEL1, PEMT, PSD, IL11RA, MPP2, RANBP3, TAC1, KLF2, TBC1D16, ZFYVE19, SEC24C, RAB25, GALK1, RC3H2, ALDH18A1, PDE1B, NLRP1, ZMAT1, KCNMA1, TMEM63A, IL17RC,
WWP2, PPP6C, RGS14, RCC1, PDK2, USP25, OSBPL7, CDS2, MDK, HERPUD1, UROD, WDR13, ABTB1, ATG13, PGF, ZNF689, EDNRB, SDF2, USP5, RPRD2, TRPS1, FANCL, N4BP1, BABAM2, GRAMD1C,
LYNX1, COASY, RAD51B, KLHL18, NID1, ZNF385B, ADARB1, HNRNPH3, SBF1, CRISPLD1, COL6A3, GPD1, CMC1, LRP5, KLHL36, NRXN2, PSMB10, SPATA13, MCM9, TMEM126B, PDE2A, ESR1, IFRD2, PEX19, CAMSAP1,
UBR1, CCDC126, LRRFIP2, UBE2A, CTPS1, TRIM32, ITGA6, ATOSB, CUEDC1, TOP1MT, DIPK1B, ACAP1, ACACA, AVIL, GBGT1, NFKBIE, NAA30, SNX13, FAM50B, ARHGAP12, SLC25A25, TP63, HIPK1, AGRN, PDE8B,
ENKD1, KLF6, USP30, PDS5B, RECK, TAF2, HPS4, DDR1, PLAT, TESK1, MFSD12, TRAPPC6A, ANAPC2, MMP19, HS3ST1, TBC1D2, TSC22D2, RTKN, TANK, ITM2A, MSC, BICD2, XPR1, FHIT, LVRN,
HUWE1, CYTIP, HARS2, NSD1, ALOX15B, MYO18A, FBXO22, SPP1, PKP3, SNRNP25, MIPEP, CYB5D1, PSME4, SMYD3, AKAP12, TOLLIP, TRIO, CLDN15, TRAPPC12, STOML1, FCMR, THRA, TSC2, NPL, MRPS25,
RELCH, DKK1, DNAAF5, RABGGTA, TM6SF1, SLC39A11, MVP, NFE2L2, FBH1, COL1A1, LRATD1, QTRT1, MYO9B, EFCAB7, TDP1, DNM2, PRR14, TRA2A, PER1, CUL2, GDPD5, YBX2, MFGE8, ZNF800, DMPK,
RAD51C, PLEC, PITPNB, CREB5, MRAS, GCHFR, SEC61A2, ETNK1, CST7, SLC43A1, RASIP1, RPA3, ACSF2, IRF2BP2, SPOCD1, CCNG2, CLIP4, CPVL, MB, RILP, IMPA1, RNF111, ABCG1, ZNF275, VIT,
MTUS1, FAM229A, MKLN1, NRG1, MGAT1, FAM20A, TM4SF1, RCN2, PPP3CC, EPS8L1, SNX10, CIDEA, CCND3, ING1, DGAT2, RBM45, GORAB, ABCB6, PNPLA7, B4GALT2, DOP1A, NR2C1, BBS1
